GO term: microtubule
Species: Canis lupus familiaris
Database: Gene Ontology annotations
Description: Any of the long, generally straight, hollow tubes of internal diameter 12-15 nm and external diameter 24 nm found in a wide variety of eukaryotic cells; each consists (usually) of 13 protofilaments of polymeric tubulin, staggered in such a manner that the tubulin monomers are arranged in a helical pattern on the microtubular surface, and with the alpha/beta axes of the tubulin subunits parallel to the long axis of the tubule; exist in equilibrium with pool of tubulin monomers and can be rapidly assembled or disassembled in response to physiological stimuli; concerned with force generation, e.g. in the spindle.
Identifier: GO:0005874
Synonyms: microtubuli; microtubulus
Parent terms: is a polymeric cytoskeletal fiber; part of microtubule cytoskeleton
Child terms with annotated genes: spindle microtubule (61); nuclear microtubule (1); cytoplasmic microtubule (97); microtubule end (33)
Aspect: cellular component
Evidence codes: IBA biological aspect of ancestor; IEA electronic annotation; ISS sequence or structural similarity

Genes annotated directly (7):
- ARHGEF2 (Rho/Rac guanine nucleotide exchange factor 2): located in, IEA; ISS
- CCDC66 (coiled-coil domain containing 66): is active in, IBA | located in, IEA; ISS
- DPP9 (dipeptidyl peptidase 9): part of, IEA
- MATCAP1 (microtubule associated tyrosine carboxypeptidase 1): is active in, IEA
- TPGS1 (tubulin polyglutamylase complex subunit 1): is active in, IEA
- TPPP2 (tubulin polymerization promoting protein family member 2): colocalizes with, IBA | located in, IEA
- TPPP3 (tubulin polymerization promoting protein family member 3): colocalizes with, IBA | located in, IEA

Genes annotated directly: located in, IEA (78):
KATNAL2 A0A8I3P0E9 MAP7D2 DISC1 CAMSAP2 TUBB4B MAP3K11 TUBG2 MAP4 FHDC1 CAMSAP3 KIF24 A0A8I3PK56 CCT5 IGBP1 SARM1 LOC119864915 MX1 KLC4 NAV3 DCTN1 KIF2A MAP1A LOC478702 CDK5RAP2
SPEF1 CSPP1 LRPPRC CAMSAP1 TUBG1 KIF3B KLC3 CAPN6 TPX2 LOC100683373 SPAST PITPNM1 HDAC6 MAP6D1 A0A8I3S0P2 EML1 IQGAP1 CCT6A MID1 MAPT ASPM TCP11L1 TUBB EML4 POLB
CLIP1 MAP2K2 A0A8I3RQ17 EFHC2 ATAT1 CFAP100 MTA1 LOC119868166 KATNAL1 MAP2 TUBA1C DYNLRB2 KATNB1 LOC119877744 CCT4 DLG1 MID2 SHTN1 KLC1 NDRG1 A0A8I3QNW7 DNM1 CEP57 A0A8I3PTW6 A0A8I3PTR8
DYNC1H1 TCP1 CCT3

Genes annotated directly: is active in, IBA (15):
KIF16B LOC102153289 KIF19 KIF22 KIF20A KIF17 KIF20B KIF21A KIF6 KIF7 MTCL1 KIF13B KIF12 AKNAD1 KIF5B

Genes annotated directly: is active in, IBA | located in, IEA (41):
- A0A8I3NAH7
- A0A8I3RQM8
- AKNA (AT-hook transcription factor)
- CENPE (centromere protein E)
- DCDC2 (doublecortin domain containing 2)
- DCDC2B (doublecortin domain containing 2B)
- DCDC2C (doublecortin domain containing 2C)
- DNM1L (dynamin 1 like)
- DNM3 (dynamin 3)
- DRC4 (dynein regulatory complex subunit 4)
- FSD1 (fibronectin type III and SPRY domain containing 1)
- KIF14 (kinesin family member 14)
- KIF23 (kinesin family member 23)
- KIF2B (kinesin family member 2B)
- KIF2C (kinesin family member 2C)
- KIF3C (kinesin family member 3C)
- KIF9 (kinesin family member 9)
- LOC119868890 (dynamin-1-like protein)
- LOC477570 (tubulin alpha-3 chain)
- LOC479761 (monocyte to macrophage differentiation factor 2)
- LOC608051 (tubulin alpha-3 chain)
- LOC610636 (tubulin alpha-1B chain)
- MACF1 (microtubule actin crosslinking factor 1)
- MAP1B (microtubule associated protein 1B)
- MAP1S (microtubule associated protein 1S)
- MAP6 (microtubule associated protein 6)
- MTCL2 (microtubule crosslinking factor 2)
- MX2 (MX dynamin like GTPase 2)
- OPA1 (OPA1 mitochondrial dynamin like GTPase)
- QTRT1 (queuine tRNA-ribosyltransferase catalytic subunit 1)
- TUBA1B (tubulin, alpha 1b)
- TUBA4A (tubulin alpha 4a)
- TUBA5 (tubulin alpha 5)
- TUBA8 (tubulin alpha 8)
- TUBAL3 (tubulin alpha like 3)
- TUBB1 (tubulin beta 1 class VI)
- TUBB3 (tubulin beta 3 class III)
- TUBB4A (tubulin beta 4A class IVa)
- TUBB6 (tubulin beta 6 class V)
- TUBD1 (tubulin delta 1)
- TUBE1 (tubulin epsilon 1)

Genes annotated directly: colocalizes with, IEA (4):
- APC (APC regulator of WNT signaling pathway)
- HSPH1 (heat shock protein family H (Hsp110) member 1)
- CDK5RAP3 (CDK5 regulatory subunit associated protein 3)
- MAPRE3 (microtubule associated protein RP/EB family member 3)

Further genes annotated to more specific terms (140):
A0A8I3MHE3, A0A8I3MRE1, A0A8I3NI06, A0A8I3NPG2, A0A8I3P3I5, A0A8I3RTC5, ABRAXAS2, APC2, ARHGAP18, ARL3, AURKA, AURKB, AURKC, BBLN, BCL10, BICD1, BIRC5, CCDC57, CCSAP, CDK1, CENPV, CEP162, CEP295, CFAP107, CFAP161,
CFAP20, CFAP210, CFAP276, CFAP52, CFAP53, CFAP77, CFAP90, CFAP95, CFAP96, CHMP1A, CHMP2A, CHMP2B, CHMP3, CHMP4A, CHMP4C, CHMP7, CIMAP1D, CIMIP2A, CIMIP2B, CIMIP2C, CKAP5, CLASP1, CLASP2, CLIP2, CLIP3,
CLIP4, CLMP, CLTC, CYLD, DCXR, DUSP21, DYNC2LI1, EFHB, EFHC1, ENKD1, ENKUR, FAM110A, FAM161A, FAM161B, GAS2L1, GAS2L2, GRAMD2B, GTSE1, HAUS2, HAUS5, HAUS6, HAUS8, KIF11, KIF18A, KIF18B,
KIFAP3, KLHL21, KLHL22, KNTC1, LOC100682736, LOC100684434, LOC102152698, LOC119867156, MAP10, MAP9, MAPRE1, MISP, MNS1, MTUS2, NCKAP5, NCKAP5L, NME7, NUMA1, PACRG, PIERCE1, PIERCE2, PLK1, PSRC1, RAB11A, REEP1,
REEP2, REEP3, REEP4, RIBC1, RIBC2, RMDN1, RMDN2, RMDN3, SAXO1, SAXO2, SCTR, SELENOS, SERP1, SKA1, SKA2, SKA3, SLAIN1, SLAIN2, SPACA9, SPAG5, SPAG8, SPMIP10, SPMIP11, SPMIP6, SPMIP8,
SPMIP9, SRPRB, SYBU, TBCB, TEKT1, TEKT3, TEKT5, TEKTIP1, TEKTL1, TMEM214, TOGARAM1, TOGARAM2, TTC30A, TTL, ZW10
